Organism: Homo sapiens
Source: Harmonizome dataset DisGeNET Gene-Phenotype Associations
Set type: phenotype
Association: gene-phenotype associations curated from genetic association studies
Measurement: genetic association by data aggregation from genome-wide association and other genetic association studies

Genes (29):
CRP, TLR2, TCOF1, APLN, CST3, REN, PECAM1, MSH2, HMOX1, ADM, TLR4, CCL5, APOE, FGB, PTDSS1, PTPN11, MMP3, PAX1, NOD2, TGFB1, CD151, MMP9, NOS1AP, SIX1, MAGI1,
TFAP2A, VEGFA, KAT6A, LDLR

Set: Stenosis
Link: https://www.disgenet.org/browser/0/1/0/C0520725
